L-methylmalonyl-CoA metabolic process
Dictyostelium discoideum, Gene Ontology annotations

The chemical reactions and pathways involving L-methylmalonyl-CoA, the L-enantiomer of 2-carboxypropanoyl-CoA. S-methylmalonyl-CoA is an intermediate in the beta oxidation of odd-numbered fatty acids in animals.

Identifier: GO:0046491
Synonyms: L-methylmalonyl-CoA metabolism
Parent terms: is a acyl-CoA metabolic process
Aspect: biological process
Evidence codes: IBA biological aspect of ancestor; ISS sequence or structural similarity

Genes annotated directly (1):
- DDB_G0275181 (methylmalonyl coenzyme A racemase): acts upstream of or within, ISS | involved in, IBA
